Relations of Homo sapiens TALDO1 in curated interaction databases, through Pathway Commons

TALDO1 interacts with ACOT7 (BioGRID) [PMID 35008187]; ACP1 (BioGRID) [PMID 26344197]; ADSS2 (BioGRID) [PMID 22863883, 27684187]; AGR2 (BioGRID) [PMID 30575818, 31436131]; AHCY (IntAct) [PMID 28877994]; AKR1A1 (BioGRID) [PMID 26344197]; ALDOA (BioGRID) [PMID 26344197, 35831314]; ARF6 (IntAct) [PMID 17353931]; ATG2B (IntAct/BioGRID) [PMID 26186194, 28514442]; BAP1 (BioGRID) [PMID 35446349]; BCL6 (BioGRID) [PMID 35008187]; BIRC3 (BioGRID) [PMID 30948266]; BMI1 (IntAct) [PMID 34316702]; BRCA1 (BioGRID) [PMID 26831064, 34591612]; BRD4 (BioGRID) [PMID 32416067]; CAV1 (IntAct/BioGRID) [PMID 31980649, 34079125]; CBX3 (BioGRID) [PMID 22863883, 34079125]; CDK2 (BioGRID) [PMID 21319273]; CFDP1 (IntAct/BioGRID) [PMID 26186194, 28514442]; CHD3 (BIND/IntAct) [PMID 15383276]; CHMP4A (BioGRID) [PMID 22863883]; CHORDC1 (BioGRID) [PMID 35831314]; CHRAC1 (BioGRID) [PMID 22863883]; COX17 (BioGRID) [PMID 26344197]; CSRP1 (BioGRID) [PMID 26344197].
TALDO1 interacts with CST1 (BioGRID) [PMID 36369321]; CTTN (IntAct) [PMID 28877994]; CYRIB (BioGRID) [PMID 26344197]; DAZAP1 (BioGRID) [PMID 26344197]; DCK (BioGRID) [PMID 22863883]; DDA1 (BioGRID) [PMID 37689310]; DENR (IntAct/BioGRID) [PMID 26186194, 28514442]; DPF2 (BioGRID) [PMID 28533407]; ECHS1 (BioGRID) [PMID 26344197]; EIF1B (IntAct) [PMID 17353931]; EIF6 (IntAct) [PMID 17353931]; ENO1 (BioGRID) [PMID 26344197]; EWSR1 (BioGRID) [PMID 24999758]; EZH2 (BioGRID) [PMID 36517590]; FDPS (BioGRID) [PMID 22863883]; FOXC1 (BioGRID) [PMID 34551306]; GLOD4 (BioGRID) [PMID 26344197]; GOT1 (BioGRID) [PMID 26344197]; GSK3A (BioGRID) [PMID 27684187]; HSPA1A (BioGRID) [PMID 32687490]; HSPA1B (BioGRID) [PMID 32687490]; HSPA7 (BioGRID) [PMID 32687490]; HSPA8 (BioGRID) [PMID 32687490]; HSPE1 (BioGRID) [PMID 22863883]; HTT (IntAct) [PMID 32814053].
TALDO1 interacts with IDH1 (BioGRID) [PMID 22863883]; IKBKE (IntAct) [PMID 17353931]; INPPL1 (BioGRID) [PMID 35271311]; IRF9 (HPRD) [PMID 15383276]; JUN (IntAct) [PMID 25609649]; LDHA (BioGRID) [PMID 26344197, 35831314]; LDHAL6A (BioGRID) [PMID 26344197]; LDHAL6B (BioGRID) [PMID 26344197]; LDHB (BioGRID) [PMID 26344197]; LDHC (BioGRID) [PMID 26344197]; LGALS1 (BioGRID) [PMID 26344197]; LRRK2 (IntAct) [PMID 31046837]; LSM8 (BIND/IntAct/BioGRID/HPRD) [PMID 15231747]; MAP3K7 (IntAct/BioGRID) [PMID 32707033]; MAPT (IntAct) [PMID 35063084]; MCC (IntAct) [PMID 17353931]; MRC2 (IntAct/BioGRID) [PMID 28514442]; MTAP (BioGRID) [PMID 26344197]; NAPA (IntAct) [PMID 28877994]; NAPG (IntAct) [PMID 28877994]; NME2 (BioGRID) [PMID 22863883]; NMRAL1 (BioGRID) [PMID 31796584]; NPRL2 (BioGRID) [PMID 27684187]; NR2C2 (BioGRID) [PMID 30463901]; NTRK1 (BioGRID) [PMID 25921289].
TALDO1 interacts with OXCT1 (BioGRID) [PMID 26344197]; PARK7 (BioGRID) [PMID 22939629]; PCBP1 (BioGRID) [PMID 26344197]; PCDH7 (BioGRID) [PMID 36762613]; PDE6D (IntAct/BioGRID) [PMID 26186194, 28514442]; PEA15 (BioGRID) [PMID 24710276]; PGD (BioGRID) [PMID 26344197]; PGLS (BioGRID) [PMID 26344197]; PGM1 (BioGRID) [PMID 22939629, 26344197]; PGM5 (BioGRID) [PMID 26344197]; PHGDH (IntAct) [PMID 28877994]; PITPNB (BioGRID) [PMID 26344197]; PJA1 (BioGRID) [PMID 26186194]; PLEKHA7 (IntAct) [PMID 28877994]; PLS3 (BioGRID) [PMID 22863883]; PMAIP1 (BioGRID) [PMID 32913203]; PMF1 (IntAct/BioGRID) [PMID 26186194, 28514442]; PNPO (BioGRID) [PMID 26344197]; POC5 (IntAct/BioGRID) [PMID 26638075]; PRDX2 (BioGRID) [PMID 26344197]; PRKACB (BioGRID) [PMID 26186194]; PRKN (BioGRID) [PMID 35509820]; PSAT1 (BioGRID) [PMID 22939629]; PSMG4 (BioGRID) [PMID 26344197]; PTMS (BioGRID) [PMID 22863883].
TALDO1 interacts with RAC1 (BioGRID) [PMID 26344197]; RAF1 (BioGRID) [PMID 36244648]; RANBP9 (BioGRID) [PMID 35833506]; RBM39 (BioGRID) [PMID 28302793]; RIGI (BioGRID) [PMID 32513696]; RNF40 (BioGRID) [PMID 26186194]; RPE (BioGRID) [PMID 26344197]; RPN1 (IntAct) [PMID 28877994]; RPRD1B (IntAct) [PMID 28877994]; RPSA (IntAct) [PMID 28877994]; RRBP1 (IntAct) [PMID 28877994]; RSPRY1 (IntAct) [PMID 28877994]; SAFB (IntAct) [PMID 28877994]; SCYL2 (BioGRID) [PMID 26344197]; SDC4 (IntAct) [PMID 28877994]; SEC13 (IntAct) [PMID 28877994]; SEC23A (IntAct) [PMID 28877994]; SEC23B (IntAct) [PMID 28877994]; SEC24C (IntAct) [PMID 28877994]; SEH1L (IntAct) [PMID 28877994]; SEMA7A (IntAct) [PMID 28877994]; SEPHS1 (IntAct) [PMID 28877994]; SEPTIN2 (IntAct) [PMID 28877994]; SEPTIN7 (IntAct) [PMID 28877994]; SERPINH1 (IntAct) [PMID 28877994].
TALDO1 interacts with SET (IntAct) [PMID 28877994]; SETD1A (IntAct) [PMID 28877994]; SF1 (IntAct) [PMID 28877994]; SFPQ (IntAct) [PMID 28877994]; SGF29 (IntAct) [PMID 28877994]; SGTA (IntAct) [PMID 28877994]; SH3GL1 (IntAct) [PMID 28877994]; SH3KBP1 (IntAct) [PMID 28877994]; SHKBP1 (IntAct) [PMID 28877994]; SIPA1L3 (IntAct) [PMID 28877994]; SLBP (IntAct) [PMID 28877994]; SMN1 (IntAct) [PMID 28877994]; SMN2 (IntAct) [PMID 28877994]; SMTN (IntAct) [PMID 28877994]; SNRNP70 (IntAct) [PMID 28877994]; SNW1 (IntAct) [PMID 28877994]; SNX9 (IntAct) [PMID 28877994]; SORBS1 (IntAct) [PMID 28877994]; SORBS2 (IntAct) [PMID 28877994]; SORD (BioGRID) [PMID 22863883, 26344197]; SOX2 (BioGRID) [PMID 34732716]; SPC24 (IntAct/BioGRID) [PMID 26186194, 28514442]; SPINT1 (IntAct) [PMID 28877994]; SPTAN1 (IntAct) [PMID 28877994]; SPTBN1 (IntAct) [PMID 28877994].
TALDO1 interacts with SQSTM1 (IntAct) [PMID 28877994]; SRC (IntAct) [PMID 28877994]; SRRM2 (IntAct) [PMID 28877994]; SRRT (IntAct) [PMID 28877994]; SSR1 (IntAct) [PMID 28877994]; STOML2 (IntAct) [PMID 28877994]; STON2 (IntAct) [PMID 28877994]; TERF1 (IntAct/BioGRID) [PMID 21044950]; TERF2 (IntAct/BioGRID) [PMID 21044950]; TERF2IP (IntAct/BioGRID) [PMID 21044950]; THOP1 (BioGRID) [PMID 22863883]; TKT (BioGRID) [PMID 22939629, 26344197]; TKTL2 (BioGRID) [PMID 26344197]; TP73 (BioGRID) [PMID 26186194]; TRAF6 (IntAct) [PMID 17353931]; TRIM24 (IntAct/BioGRID) [PMID 24981860]; TRIM25 (BioGRID) [PMID 29117863]; TRIM67 (BioGRID) [PMID 36215168]; TUBB (BioGRID) [PMID 34079125]; U2AF2 (BioGRID) [PMID 26641092]; UBE3A (BioGRID) [PMID 26506232]; UFC1 (BioGRID) [PMID 26344197]; VCAM1 (IntAct/BioGRID) [PMID 19738201, 22623428]; VCP (BioGRID) [PMID 35562734]; WDR1 (BioGRID) [PMID 22863883].
TALDO1 interacts with WDR45 (IntAct/BioGRID) [PMID 26186194, 28514442]; XYLB (BioGRID) [PMID 26344197]; ZHX1 (BIND/IntAct) [PMID 15383276]; ZNF655 (BioGRID) [PMID 26186194]; ZRANB1 (BioGRID) [PMID 35944360].